Organism: Homo sapiens
Source: Rat Genome Database disease ontology annotations
Evidence codes: EXP inferred from experiment; IAGP association of genotype and phenotype; IEP expression pattern; ISS sequence or structural similarity

Genes annotated directly (3):
- ST14 (ST14 transmembrane serine protease matriptase): EXP from CTD PMID:20657595
- SPINK5 (serine peptidase inhibitor Kazal type 5): EXP from CTD PMID:20657595; IAGP from ClinVar; IAGP from OMIM; 15 more
- GBA1 (glucosylceramidase beta 1): severity, IEP PMID:16601670

Disease: Netherton syndrome
A skin disease that is characterized by chronic skin inflammation, trichorrhexis invaginata, atopic dermatitis and has material basis in mutations in the SPINK5 gene resulting in reduced capacity to inhibit serine proteases expressed in the skin.
Identifier: DOID:0050474
Synonyms: Comel-Netherton syndrome; ichthyosiform erythroderma with hypotrichosis and hyper-IgE; ICHTHYOSIS LINEARIS CIRCUMFLEXA; NETH; Netherton disease; NS
Parent terms: is a autosomal recessive congenital ichthyosis; is a syndrome; is a Multiple Abnormalities
